18317448-Table2
Homo sapiens, Harmonizome dataset GeneSigDB Published Gene Signatures

Study: PMID:18317448
Link: http://genesigdb.org/genesigdb/signaturedetail.jsp?signatureId=18317448-Table2
Set type: PubMedID
Association: gene-PubMedID associations by PubMedID of publication reporting gene signature
Measurement: association by data aggregation

Genes (23):
- ANPEP (alanyl aminopeptidase, membrane)
- BMP7 (bone morphogenetic protein 7)
- CCL2 (C-C motif chemokine ligand 2)
- CSPG4 (chondroitin sulfate proteoglycan 4)
- CXCL8 (C-X-C motif chemokine ligand 8)
- FABP5 (fatty acid binding protein 5)
- ID2 (inhibitor of DNA binding 2)
- IGF2 (insulin like growth factor 2)
- IGFBP2 (insulin like growth factor binding protein 2)
- LCN2 (lipocalin 2)
- LOXL4 (lysyl oxidase like 4)
- MAPK12 (mitogen-activated protein kinase 12)
- MCAM (melanoma cell adhesion molecule)
- PLD1 (phospholipase D1)
- PRKCA (protein kinase C alpha)
- PTP4A3 (protein tyrosine phosphatase 4A3)
- RBBP8NL (RBBP8 N-terminal like)
- S100A4 (S100 calcium binding protein A4)
- SNCG (synuclein gamma)
- TAGLN (transgelin)
- TFF3 (trefoil factor 3)
- TIMP4 (TIMP metallopeptidase inhibitor 4)
- ZBTB16 (zinc finger and BTB domain containing 16)
